Organism: Homo sapiens
Source: PTMsigDB
Category: kinase substrate sites from in vitro kinase-to-phosphosite screens

Substrates and sites (20):
- BTF3 (basic transcription factor 3): T182
- CHERP (calcium homeostasis endoplasmic reticulum protein): S815
- EEF1D (eukaryotic translation elongation factor 1 delta): S70
- EPRS1 (glutamyl-prolyl-tRNA synthetase 1): S880
- GRK2 (G protein-coupled receptor kinase 2): S487
- GTF2F1 (general transcription factor IIF subunit 1): S449
- HNRNPL (heterogeneous nuclear ribonucleoprotein L): S298
- HSF1 (heat shock transcription factor 1): T367
- HSP90AB1 (heat shock protein 90 alpha family class B member 1): S718
- HSP90B1 (heat shock protein 90 beta family member 1): Y677
- LARP4B (La ribonucleoprotein 4B): S589
- LASP1 (LIM and SH3 protein 1): T104
- MARK3 (microtubule affinity regulating kinase 3): S42
- NAP1L4 (nucleosome assembly protein 1 like 4): S12
- NCAPD2 (non-SMC condensin I complex subunit D2): S1330
- PGAM1 (phosphoglycerate mutase 1): T96
- SGPP1 (sphingosine-1-phosphate phosphatase 1): S112
- SNTB1 (syntrophin beta 1): S87
- TUBB (tubulin beta class I): T55
- ZRANB2 (zinc finger RANBP2-type containing 2): S310

Kinase: STK16 (serine/threonine kinase 16)
